microRNA set: neurotrophin TRKB receptor binding (GO:0005169)
Species: Rattus norvegicus
Database: miEAA, GO Annotations indirect mature

microRNAs (6):
- rno-let-7d-5p
- rno-miR-10b-5p
- rno-miR-124-3p
- rno-miR-134-5p
- rno-miR-206-3p
- rno-miR-376b-5p
